# slow growth (part 3 of 3)

Organism: Caenorhabditis elegans
Source: WormBase phenotype annotations

Any variation that causes a reduction in growth rate compared to control.

Genes whose perturbation gives this phenotype, continued:
- pud-4: (RNAi) WBPaper00030811
- puf-9: (RNAi) WBPaper00006395
- pup-2: (RNAi) WBPaper00005654
- pxl-1: (RNAi) WBPaper00005654
- pyk-1: (RNAi) WBPaper00040984
- pyp-1: (RNAi) WBPaper00005654; (RNAi) WBPaper00040984
- pyr-1: (allele) WBPaper00031153; (RNAi) WBPaper00005654
- qars-1: (RNAi) WBPaper00005654; (RNAi) WBPaper00040984; (RNAi) WBPaper00041034
- qua-1: (RNAi) WBPaper00040984
- R02F2.10: (RNAi) WBPaper00036429
- R02F2.6: (RNAi) WBPaper00036429
- R02F2.7: (RNAi) WBPaper00005654
- R03G5.6: (RNAi) WBPaper00036008
- R04F11.2: (RNAi) WBPaper00005654
- R05D3.6: (RNAi) WBPaper00024944
- R07E5.7 (vacuolar ATPase assembly integral membrane protein VMA21): (RNAi) WBPaper00005654
- R08C7.19: (RNAi) WBPaper00006395
- R12E2.17: (RNAi) WBPaper00040984
- R13A5.7: (RNAi) WBPaper00036429
- R148.7 (uncharacterized protein): (RNAi) WBPaper00005654
- R148.t1 (tRNA-Tyr): (RNAi) WBPaper00005654
- R151.11 (ncRNA): (RNAi) WBPaper00040984
- R151.12: (RNAi) WBPaper00040984
- R151.13 (ncRNA): (RNAi) WBPaper00040984
- R193.2: (RNAi) WBPaper00005654
- R53.4: (RNAi) WBPaper00040984
- rab-1: (RNAi) WBPaper00006395
- rab-11.2: (RNAi) WBPaper00006395
- rab-18: (allele) WBPaper00058991
- rack-1: (allele) WB:WBVar00251176; (RNAi) WBPaper00005654; (RNAi) WBPaper00006395
- rad-8 (Reticulon-4-interacting protein 1, mitochondrial): (allele) WBPaper00000565
- rae-1: (RNAi) WBPaper00006395
- ran-3: (RNAi) WBPaper00005599
- ran-4: (RNAi) WBPaper00004402; (RNAi) WBPaper00040984
- rars-1: (RNAi) WBPaper00005599; (RNAi) WBPaper00005654; (RNAi) WBPaper00040984; 2 more
- rars-2: (RNAi) WBPaper00006395
- rbd-1 (RRM domain-containing protein): (RNAi) WBPaper00005654; (RNAi) WBPaper00006468
- rbm-25: (RNAi) WBPaper00004651; (RNAi) WBPaper00006395; (RNAi) WBPaper00030790
- rbm-26: (RNAi) WBPaper00005654; (RNAi) WBPaper00006395
- rbm-28: (RNAi) WBPaper00005654; (RNAi) WBPaper00037676
- rbm-39: (RNAi) WBPaper00006395
- rbm-7: (allele) WB:WBVar00252711
- rev-1: (RNAi) WBPaper00006395
- rfc-1: (RNAi) WBPaper00006395
- rfc-3 (Replication factor C subunit 3): (RNAi) WBPaper00005654; (RNAi) WBPaper00006395
- rfc-4: (RNAi) WBPaper00005654; (RNAi) WBPaper00036429
- rfgp-1: (RNAi) WBPaper00040984
- rfp-1: (RNAi) WBPaper00005599; (RNAi) WBPaper00005654
- rfth-1 (Man(5)GlcNAc(2)-PP-dolichol translocation protein RFT1): (RNAi) WBPaper00006395
- rga-2: (RNAi) WBPaper00027135
- rga-6: (RNAi) WBPaper00006395
- rgr-1 (Mediator of RNA polymerase II transcription subunit 14): (RNAi) WBPaper00036429
- rha-2: (RNAi) WBPaper00005654; (RNAi) WBPaper00031057; (RNAi) WBPaper00003968
- rheb-1: (RNAi) WBPaper00006395
- rhgf-3: (RNAi) WBPaper00006395
- ribo-1: (RNAi) WBPaper00005654
- ric-4: (allele) WB:WBVar00088826
- rict-1: (allele) WBPaper00032936
- ril-1: (RNAi) WBPaper00005654; (RNAi) WBPaper00040984
- ril-2: (RNAi) WBPaper00005654; (RNAi) WBPaper00024497; (RNAi) WBPaper00042204
- riok-1: (allele) WBPaper00057242; (RNAi) WBPaper00006395
- rle-1: (allele) WBPaper00029081; (RNAi) WBPaper00005654
- rme-2: (RNAi) WBPaper00006395
- rme-8: (RNAi) WBPaper00006395
- rml-1: (RNAi) WBPaper00005654
- rnh-1.0: (RNAi) WBPaper00006395; (RNAi) WBPaper00026641
- rnp-4: (RNAi) WBPaper00040984
- rnp-6: (RNAi) WBPaper00006395; (RNAi) WBPaper00028984
- rnp-7: (RNAi) WBPaper00040984
- rnr-1: (RNAi) WBPaper00041034
- rnr-2: (RNAi) WBPaper00041034
- rpa-2: (RNAi) WBPaper00005736
- rpac-19: (RNAi) WBPaper00044530
- rpac-40: (RNAi) WBPaper00005654; (RNAi) WBPaper00044530
- rpap-2: (RNAi) WBPaper00005599; (RNAi) WBPaper00006395
- rpb-11: (RNAi) WBPaper00005599; (RNAi) WBPaper00006395
- rpb-2: (RNAi) WBPaper00040984
- rpb-3: (RNAi) WBPaper00004402
- rpb-6: (RNAi) WBPaper00044530
- rpb-8: (RNAi) WBPaper00044530
- rpc-1: (RNAi) WBPaper00005654; (RNAi) WBPaper00042204
- rpc-2: (RNAi) WBPaper00005654; (RNAi) WBPaper00040984
- rpc-25: (RNAi) WBPaper00005599; (RNAi) WBPaper00005654; (RNAi) WBPaper00042204
- rpl-10a: (RNAi) WBPaper00006395; (RNAi) WBPaper00040984
- rpl-10L: (RNAi) WBPaper00005654; (RNAi) WBPaper00040984
- rpl-11.1: (RNAi) WBPaper00005599; (RNAi) WBPaper00006395; (RNAi) WBPaper00036429; 1 more
- rpl-11.2: (RNAi) WBPaper00024924; (RNAi) WBPaper00040984
- rpl-12: (RNAi) WBPaper00005654
- rpl-13A: (RNAi) WBPaper00040984
- rpl-14: (RNAi) WBPaper00004402; (RNAi) WBPaper00040984
- rpl-15: (RNAi) WBPaper00006395
- rpl-17: (RNAi) WBPaper00005654; (RNAi) WBPaper00028984; (RNAi) WBPaper00040984
- rpl-18: (RNAi) WBPaper00040984
- rpl-18A: (RNAi) WBPaper00006395; (RNAi) WBPaper00040984
- rpl-21: (RNAi) WBPaper00040984
- rpl-22: (RNAi) WBPaper00005654; (RNAi) WBPaper00040984
- rpl-23: (RNAi) WBPaper00040984
- rpl-23A.1: (RNAi) WBPaper00005654; (RNAi) WBPaper00006395
- rpl-23A.2: (RNAi) WBPaper00006395
- rpl-24: (RNAi) WBPaper00024924; (RNAi) WBPaper00040984
- rpl-26: (RNAi) WBPaper00005654
- rpl-27: (RNAi) WBPaper00040984
- rpl-29: (allele) WB:WBVar00252186
- rpl-3: (RNAi) WBPaper00040984
- rpl-30: (RNAi) WBPaper00040984
- rpl-31: (RNAi) WBPaper00040984
- rpl-32: (RNAi) WBPaper00040984
- rpl-35: (RNAi) WBPaper00040984
- rpl-35A: (RNAi) WBPaper00005654
- rpl-36: (RNAi) WBPaper00040984
- rpl-36A: (RNAi) WBPaper00040984
- rpl-37.1: (RNAi) WBPaper00006395; (RNAi) WBPaper00040984
- rpl-37.2: (RNAi) WBPaper00006395; (RNAi) WBPaper00040984
- rpl-37A: (RNAi) WBPaper00005654
- rpl-38: (RNAi) WBPaper00005654; (RNAi) WBPaper00006395
- rpl-39: (RNAi) WBPaper00005654
- rpl-5: (RNAi) WBPaper00005654; (RNAi) WBPaper00040984
- rpl-6: (RNAi) WBPaper00040984
- rpl-7: (RNAi) WBPaper00004402; (RNAi) WBPaper00040984; (RNAi) WBPaper00046981
- rpl-7A: (RNAi) WBPaper00040984
- rpl-8: (RNAi) WBPaper00005654; (RNAi) WBPaper00006395; (RNAi) WBPaper00040984
- rpl-9: (RNAi) WBPaper00040984
- rplp-0: (RNAi) WBPaper00040984; (RNAi) WBPaper00046981
- rplp-2.1 (Large ribosomal subunit protein P2): (RNAi) WBPaper00004402; (RNAi) WBPaper00006395; (RNAi) WBPaper00041034
- rplp-2.2: (RNAi) WBPaper00005654; (RNAi) WBPaper00006395
- rpn-1: (RNAi) WBPaper00040984
- rpn-11: (RNAi) WBPaper00040984
- rpn-2 (26S proteasome non-ATPase regulatory subunit 1): (RNAi) WBPaper00040984
- rpn-3: (RNAi) WBPaper00040984
- rpn-6.1: (RNAi) WBPaper00040984
- rpn-7: (RNAi) WBPaper00040984
- rpn-8 (26S proteasome non-ATPase regulatory subunit 7): (RNAi) WBPaper00040984
- rpn-9: (RNAi) WBPaper00005599; (RNAi) WBPaper00006395
- rpoa-12: (RNAi) WBPaper00005654; (RNAi) WBPaper00006395
- rpoa-2: (RNAi) WBPaper00042204
- rpom-1: (RNAi) WBPaper00006395
- rps-12: (RNAi) WBPaper00040984
- rps-13: (RNAi) WBPaper00040984
- rps-14: (RNAi) WBPaper00024497; (RNAi) WBPaper00034755; (RNAi) WBPaper00040984
- rps-15: (RNAi) WBPaper00004402; (RNAi) WBPaper00029008
- rps-15A: (RNAi) WBPaper00005654; (RNAi) WBPaper00029008; (RNAi) WBPaper00040984
- rps-17: (RNAi) WBPaper00004402; (RNAi) WBPaper00040984
- rps-20: (RNAi) WBPaper00040984
- rps-21: (RNAi) WBPaper00040984
- rps-24: (RNAi) WBPaper00040984
- rps-25: (RNAi) WBPaper00005654; (RNAi) WBPaper00034755
- rps-26 (Small ribosomal subunit protein eS26): (RNAi) WBPaper00040984; (RNAi) WBPaper00046981
- rps-27: (RNAi) WBPaper00005654; (RNAi) WBPaper00040984
- rps-27A: (RNAi) WBPaper00040984
- rps-28: (RNAi) WBPaper00005654; (RNAi) WBPaper00040984
- rps-29: (RNAi) WBPaper00005654; (RNAi) WBPaper00027135; (RNAi) WBPaper00040984; 1 more
- rps-3 (Small ribosomal subunit protein uS3): (RNAi) WBPaper00040984
- rps-3A: (RNAi) WBPaper00040984
- rps-4: (RNAi) WBPaper00042204
- rps-5: (RNAi) WBPaper00040984
- rps-6: (RNAi) WBPaper00040984
- rps-8: (RNAi) WBPaper00040984
- rps-9: (RNAi) WBPaper00005654
- rpsa-1: (RNAi) WBPaper00040984
- rpt-1: (RNAi) WBPaper00040984
- rpt-2: (RNAi) WBPaper00040984
- rpt-3 (putative 26S proteasome regulatory subunit 6B): (RNAi) WBPaper00040984
- rpt-4: (RNAi) WBPaper00005654; (RNAi) WBPaper00040984
- rpt-5: (RNAi) WBPaper00040984
- rpt-6: (RNAi) WBPaper00005654; (RNAi) WBPaper00006395
- rrp-1 (Ribosomal RNA processing protein 1 homolog): (RNAi) WBPaper00005654
- rrp-8: (RNAi) WBPaper00006395
- rrsr-1: (RNAi) WBPaper00005599; (RNAi) WBPaper00005654; (RNAi) WBPaper00042204
- rsa-2: (RNAi) WBPaper00006395
- rsks-1: (allele) WBPaper00067042
- rsl-24D1: (RNAi) WBPaper00004402; (RNAi) WBPaper00006395; (RNAi) WBPaper00024924; 2 more
- rsp-1: (RNAi) WBPaper00003988; (RNAi) WBPaper00005023; (RNAi) WBPaper00004261
- rsp-2: (RNAi) WBPaper00003988; (RNAi) WBPaper00004261
- rsp-4: (RNAi) WBPaper00003988
- rsp-6: (RNAi) WBPaper00003988; (RNAi) WBPaper00005023; (RNAi) WBPaper00030790
- rsp-7 (putative splicing factor, arginine/serine-rich 7): (RNAi) WBPaper00006395
- rsp-8: (RNAi) WBPaper00005654; (RNAi) WBPaper00006395; (RNAi) WBPaper00003988
- rsr-1: (RNAi) WBPaper00005023
- rtcb-1: (RNAi) WBPaper00006395
- rtfo-1: (RNAi) WBPaper00005654
- ruvb-1: (RNAi) WBPaper00005599; (RNAi) WBPaper00005654
- ruvb-2: (RNAi) WBPaper00005599; (RNAi) WBPaper00005654
- sacm-1L: (RNAi) WBPaper00004402; (RNAi) WBPaper00006395
- sacy-1: (RNAi) WBPaper00031057
- sago-2: (RNAi) WBPaper00040984
- sams-1: (allele) WBPaper00044854; (RNAi) WBPaper00005654; (RNAi) WBPaper00006395; 3 more
- sams-3 (putative S-adenosylmethionine synthase 3): (RNAi) WBPaper00006395
- sams-4: (RNAi) WBPaper00006395
- sams-5: (RNAi) WBPaper00006395
- sap-49: (RNAi) WBPaper00042204
- sars-1: (RNAi) WBPaper00005654; (RNAi) WBPaper00041034
- sars-2 (serine--tRNA ligase): (RNAi) WBPaper00005654; (RNAi) WBPaper00006395
- sart-3: (RNAi) WBPaper00005599; (RNAi) WBPaper00005654; (RNAi) WBPaper00006395
- sas-4: (RNAi) WBPaper00005654
- sbp-1: (RNAi) WBPaper00004403; (RNAi) WBPaper00005654; (RNAi) WBPaper00035503; 2 more
- sca-1: (RNAi) WBPaper00040984; (RNAi) WBPaper00042204
- scpl-4: (RNAi) WBPaper00040984
- sdc-2 (Sex determination and dosage compensation protein sdc-2): (RNAi) WBPaper00006395; (RNAi) WBPaper00027756
- sdha-1: (RNAi) WBPaper00006395
- sdhb-1: (RNAi) WBPaper00005654; (RNAi) WBPaper00024944; (RNAi) WBPaper00040984; 1 more
- sdhd-1: (RNAi) WBPaper00005654; (RNAi) WBPaper00040490
- sdz-30: (RNAi) WBPaper00006395
- sec-10: (RNAi) WBPaper00006395
- sec-11: (RNAi) WBPaper00040984
- sec-12: (RNAi) WBPaper00004402; (RNAi) WBPaper00004509; (RNAi) WBPaper00040984
- sec-20: (RNAi) WBPaper00005654; (RNAi) WBPaper00038455
- sec-23: (RNAi) WBPaper00006236
- sec-24.2: (RNAi) WBPaper00005654; (RNAi) WBPaper00006395
- sec-3: (RNAi) WBPaper00005654; (RNAi) WBPaper00006395
- sec-6 (Exocyst complex component 3): (RNAi) WBPaper00006395
- sec-61.G: (RNAi) WBPaper00040984
- sec-8: (RNAi) WBPaper00006395; (RNAi) WBPaper00004883
- sek-1: (RNAi) WBPaper00036008
- sel-11 (E3 ubiquitin-protein ligase hrd-1): (allele) WBPaper00030999
- sel-9: (RNAi) WBPaper00005654
- sem-5 (Sex muscle abnormal protein 5): (RNAi) WBPaper00006395; (RNAi) WBPaper00027756; (RNAi) WBPaper00046120
- set-1: (RNAi) WBPaper00005599
- set-16 (PHD-type domain-containing protein): (RNAi) WBPaper00027756
- sfa-1: (RNAi) WBPaper00005654
- sftb-1: (allele) WBPaper00058725; (RNAi) WBPaper00040984
- sftb-2: (RNAi) WBPaper00040984
- sftd-3: (RNAi) WBPaper00005654
- sgk-1: (allele) WBPaper00032936
- shn-1: (RNAi) WBPaper00024497
- skn-1: (RNAi) WBPaper00032980
- skpo-3: (RNAi) WBPaper00005654
- skr-1: (RNAi) WBPaper00005654
- skr-10: (RNAi) WBPaper00005128
- skr-15 (Skp1-related protein): (RNAi) WBPaper00005736
- skr-18: (RNAi) WBPaper00006395
- skr-2 (Skp1-related protein): (RNAi) WBPaper00004402
- skr-7: (RNAi) WBPaper00005128
- skr-8: (RNAi) WBPaper00005599; (RNAi) WBPaper00005128
- skr-9: (RNAi) WBPaper00005599; (RNAi) WBPaper00005128
- slc-25A32: (RNAi) WBPaper00006395
- slc-25A37: (RNAi) WBPaper00005654; (RNAi) WBPaper00040984
- slc-25A42: (RNAi) WBPaper00006395
- slfl-3 (Schlafen-like protein 3): (RNAi) WBPaper00005654
- sma-1: (RNAi) WBPaper00005654; (RNAi) WBPaper00006395
- sma-5: (allele) WB:WBVar00089667
- smap-1: (RNAi) WBPaper00005654
- smc-3: (RNAi) WBPaper00005654; (RNAi) WBPaper00006395
- smgl-1: (RNAi) WBPaper00040984
- smk-1: (RNAi) WBPaper00006395
- smn-1: (RNAi) WBPaper00004402
- smo-1: (RNAi) WBPaper00006395; (RNAi) WBPaper00045390
- sna-2: (RNAi) WBPaper00005654
- sna-3: (RNAi) WBPaper00005654
- snap-1: (RNAi) WBPaper00005654
- snpc-1.1: (RNAi) WBPaper00005654
- snpc-3.4: (RNAi) WBPaper00005654; (RNAi) WBPaper00006395
- snpc-4: (RNAi) WBPaper00004402
- snr-1 (Small nuclear ribonucleoprotein Sm D3): (RNAi) WBPaper00005654; (RNAi) WBPaper00040984
- snr-2: (RNAi) WBPaper00040984
- snr-3: (RNAi) WBPaper00040984
- snr-4: (RNAi) WBPaper00040984
- snr-6: (RNAi) WBPaper00040984
- snr-7: (RNAi) WBPaper00006395; (RNAi) WBPaper00040984
- snrp-200 (U5 small nuclear ribonucleoprotein 200 kDa helicase): (allele) WBPaper00059062; (RNAi) WBPaper00040984
- snrp-27: (RNAi) WBPaper00006395
- snrp-3: (RNAi) WBPaper00005654; (RNAi) WBPaper00006395
- snt-1: (allele) WB:WBVar00088803
- snt-5: (RNAi) WBPaper00040984
- snx-27: (RNAi) WBPaper00024497
- soap-1: (RNAi) WBPaper00004651; (RNAi) WBPaper00005654
- sop-3: (RNAi) WBPaper00027756
- sos-1: (RNAi) WBPaper00004213
- sox-2: (RNAi) WBPaper00027756
- spcs-3: (RNAi) WBPaper00005654
- spd-1: (RNAi) WBPaper00006395
- spd-5 (Spindle-defective protein 5): (RNAi) WBPaper00005599
- spdl-1: (RNAi) WBPaper00006395
- spe-36: (RNAi) WBPaper00005654
- spe-45: (RNAi) WBPaper00005654; (RNAi) WBPaper00006395
- spg-7: (RNAi) WBPaper00006395; (RNAi) WBPaper00027723; (RNAi) WBPaper00041212; 1 more
- spin-2: (allele) WBPaper00058991; (RNAi) WBPaper00004651
- spl-1: (RNAi) WBPaper00006395
- spot-1: (RNAi) WBPaper00005654
- spp-5: (RNAi) WBPaper00035289
- spt-16: (RNAi) WBPaper00040984
- spt-5: (RNAi) WBPaper00040984; (RNAi) WBPaper00041034
- sptl-1 (Serine palmitoyltransferase 1): (RNAi) WBPaper00005654; (RNAi) WBPaper00031153; (RNAi) WBPaper00040984
- sqst-3: (RNAi) WBPaper00030811
- srfb-1: (RNAi) WBPaper00006395
- srg-69: (RNAi) WBPaper00005654
- srpa-72: (RNAi) WBPaper00005654
- srxa-1: (RNAi) WBPaper00004538
- srxa-6: (RNAi) WBPaper00004538
- ssb-1: (RNAi) WBPaper00005599
- ssl-1: (RNAi) WBPaper00031057
- ssp-32: (RNAi) WBPaper00006395
- ssp-36 (MSP domain-containing protein): (RNAi) WBPaper00006395
- stn-1: (RNAi) WBPaper00004402; (RNAi) WBPaper00006395
- str-161 (Serpentine receptor class r-10): (RNAi) WBPaper00006395
- suco-1: (RNAi) WBPaper00006395
- suf-1: (RNAi) WBPaper00042204
- sun-1: (RNAi) WBPaper00006395
- suox-1: (RNAi) WBPaper00006395
- sup-17: (RNAi) WBPaper00040984
- sup-26: (RNAi) WBPaper00006395
- sup-37: (RNAi) WBPaper00005654
- sup-39: (RNAi) WBPaper00030811
- sup-40: (allele) WB:WBVar00088482
- sup-7: (allele) WB:WBVar00248701
- sur-7 (SUppressor of activated let-60 Ras): (RNAi) WBPaper00006395
- sws-1: (allele) WBPaper00049287
- swsn-1: (RNAi) WBPaper00040280
- swsn-3: (RNAi) WBPaper00027756
- swsn-4: (RNAi) WBPaper00031057
- swsn-9: (RNAi) WBPaper00027756
- syf-1: (RNAi) WBPaper00004402; (RNAi) WBPaper00040984
- syf-2: (RNAi) WBPaper00006395
- sym-4: (RNAi) WBPaper00006395
- sys-1: (RNAi) WBPaper00004402; (RNAi) WBPaper00006395
- syx-18: (RNAi) WBPaper00005654
- syx-5: (RNAi) WBPaper00040984
- szy-5: (allele) WB:WBVar00249837; (RNAi) WBPaper00006395
- T01B7.5: (RNAi) WBPaper00005599; (RNAi) WBPaper00005654
- T02G5.14: (RNAi) WBPaper00005654
- T02G5.15 (uncharacterized protein): (RNAi) WBPaper00005654
- T02H6.1: (RNAi) WBPaper00042204
- T02H6.11: (RNAi) WBPaper00005659; (RNAi) WBPaper00040984
- T04A8.7 (1,4-alpha-glucan branching enzyme): (RNAi) WBPaper00005654; (RNAi) WBPaper00006395
- T04G9.4: (RNAi) WBPaper00006395
- T05G5.4: (RNAi) WBPaper00006395
- T05H4.4: (RNAi) WBPaper00006395
- T06A10.2: (RNAi) WBPaper00005654; (RNAi) WBPaper00006395
- T06E6.1 (WD repeat-containing protein 74): (RNAi) WBPaper00005599; (RNAi) WBPaper00005654
- T07A9.14: (RNAi) WBPaper00040984
- T08B1.1: (RNAi) WBPaper00005654; (RNAi) WBPaper00040984
- T08E11.1: (RNAi) WBPaper00030811
- T08G5.1: (RNAi) WBPaper00030811
- T10B5.3: (RNAi) WBPaper00005599; (RNAi) WBPaper00036429
- T12D8.5: (RNAi) WBPaper00030811
- T14B4.3: (RNAi) WBPaper00005654
- T16G1.6: (RNAi) WBPaper00030811
- T19A6.4 (Transmembrane protein 144): (RNAi) WBPaper00036429
- T19B10.2: (RNAi) WBPaper00006395
- T19B4.5: (RNAi) WBPaper00006395
- T20B12.3: (RNAi) WBPaper00005654
- T20B12.7: (RNAi) WBPaper00005654; (RNAi) WBPaper00006395; (RNAi) WBPaper00036429
- T21B10.3: (RNAi) WBPaper00006395
- T22H9.1: (RNAi) WBPaper00005654; (RNAi) WBPaper00006395
- T23B12.13: (RNAi) WBPaper00005654
- T23D8.3: (RNAi) WBPaper00004402
- T25B9.9: (RNAi) WBPaper00040984
- T25G3.3: (RNAi) WBPaper00004402; (RNAi) WBPaper00005599
- T26A8.4: (RNAi) WBPaper00005654; (RNAi) WBPaper00006395
- T26E3.4: (RNAi) WBPaper00004651
- T26G10.1: (RNAi) WBPaper00005599; (RNAi) WBPaper00042204
- T27E4.10: (RNAi) WBPaper00030811
- T27E4.11: (RNAi) WBPaper00030811
- T27E4.12: (RNAi) WBPaper00030811
- T27E4.22: (RNAi) WBPaper00030811
- T27E9.2: (RNAi) WBPaper00006395
- T27F6.6: (RNAi) WBPaper00006395
- T28D6.4: (RNAi) WBPaper00005736
- T28F2.2: (RNAi) WBPaper00024497
- tads-1: (RNAi) WBPaper00004402; (RNAi) WBPaper00006395; (RNAi) WBPaper00040984
- taf-1: (RNAi) WBPaper00006395
- taf-11.3: (RNAi) WBPaper00005654
- taf-4: (RNAi) WBPaper00006395
- taf-5: (RNAi) WBPaper00040984
- taf-9: (RNAi) WBPaper00006395; (RNAi) WBPaper00030811
- tag-151: (RNAi) WBPaper00005654
- tag-267: (RNAi) WBPaper00005654
- tag-297 (ShKT domain-containing protein): (RNAi) WBPaper00040984
- tag-322: (RNAi) WBPaper00006395
- tag-343: (RNAi) WBPaper00006395
- tald-1: (allele) WBPaper00067042
- tars-1: (RNAi) WBPaper00040984; (RNAi) WBPaper00041034
- tass-1: (RNAi) WBPaper00006395
- tat-1: (allele) WBPaper00032283
- tat-2: (allele) WB:WBVar00251233
- tat-5: (RNAi) WBPaper00004402
- tax-6: (RNAi) WBPaper00005654; (RNAi) WBPaper00026635
- tba-1: (RNAi) WBPaper00040984
- tba-2: (RNAi) WBPaper00040984
- tba-4: (RNAi) WBPaper00006395; (RNAi) WBPaper00026635; (RNAi) WBPaper00040984
- tbb-1: (RNAi) WBPaper00040984
- tbb-2: (RNAi) WBPaper00036429
- tbp-1: (RNAi) WBPaper00005654
- tbx-2: (RNAi) WBPaper00006395; (RNAi) WBPaper00027631
- tct-1: (RNAi) WBPaper00004402; (RNAi) WBPaper00006395; (RNAi) WBPaper00024497
- tdo-2: (RNAi) WBPaper00006395
- tftc-3: (RNAi) WBPaper00005654; (RNAi) WBPaper00006395
- tgs-1: (RNAi) WBPaper00004402
- tif-1A: (RNAi) WBPaper00006395
- timm-17B.1: (RNAi) WBPaper00005654; (RNAi) WBPaper00040984
- timm-23: (RNAi) WBPaper00040984
- tin-44: (RNAi) WBPaper00004402; (RNAi) WBPaper00040984
- tin-9.2: (RNAi) WBPaper00005599; (RNAi) WBPaper00005654
- tir-1: (RNAi) WBPaper00027135
- tkt-1: (RNAi) WBPaper00004651; (RNAi) WBPaper00005654; (RNAi) WBPaper00040984
- tln-1: (RNAi) WBPaper00006395
- tmem-131: (RNAi) WBPaper00005654
- tmem-39: (allele) WBPaper00060994; (RNAi) WBPaper00006395
- tni-4: (RNAi) WBPaper00004651
- tnt-2: (RNAi) WBPaper00006395
- toc-1: (RNAi) WBPaper00004651; (RNAi) WBPaper00005654; (RNAi) WBPaper00006395
- toe-1: (RNAi) WBPaper00005654; (RNAi) WBPaper00036429
- tomm-20: (RNAi) WBPaper00005654
- tomm-22: (RNAi) WBPaper00005654
- tomm-40: (RNAi) WBPaper00005654; (RNAi) WBPaper00006395; (RNAi) WBPaper00042204
- top-1: (RNAi) WBPaper00006395
- tpst-1: (RNAi) WBPaper00004651; (RNAi) WBPaper00006395
- tra-1: (RNAi) WBPaper00040984
- trd-1: (RNAi) WBPaper00006395
- tre-1: (RNAi) WBPaper00036429
- trm-61A: (RNAi) WBPaper00006395
- trmt-10C.2: (RNAi) WBPaper00006395
- trmt-6: (RNAi) WBPaper00006395
- trpp-11: (RNAi) WBPaper00005736
- trpp-8: (RNAi) WBPaper00006395; (RNAi) WBPaper00028984
- trr-1: (RNAi) WBPaper00004651; (RNAi) WBPaper00006395; (RNAi) WBPaper00027756
- tsfm-1: (RNAi) WBPaper00005654
- tsn-1: (RNAi) WBPaper00006395
- tsr-2: (RNAi) WBPaper00005654
- ttc-17: (RNAi) WBPaper00006395
- ttc-4: (RNAi) WBPaper00006395
- ttm-1: (RNAi) WBPaper00030811
- tufm-2: (RNAi) WBPaper00004402; (RNAi) WBPaper00005599; (RNAi) WBPaper00006395
- txt-9: (RNAi) WBPaper00046120
- uaf-1 (Splicing factor U2AF 65 kDa subunit): (RNAi) WBPaper00040984
- uaf-2: (RNAi) WBPaper00040984
- uba-1: (RNAi) WBPaper00040984
- uba-2: (RNAi) WBPaper00024497
- ubc-12: (RNAi) WBPaper00006395
- ubc-13: (RNAi) WBPaper00042204
- ubc-18 (Ubiquitin-conjugating enzyme E2 ubc-18): (allele) WB:WBVar00600823
- ubc-7: (RNAi) WBPaper00044530
- ubc-9: (allele) WBPaper00045390; (RNAi) WBPaper00005654; (RNAi) WBPaper00006395; 1 more
- ubh-1: (allele) WB:WBVar00249566
- ubl-5: (RNAi) WBPaper00006395; (RNAi) WBPaper00027723
- ucr-1: (RNAi) WBPaper00040984
- ufd-1: (RNAi) WBPaper00005654
- ufd-3: (RNAi) WBPaper00032264
- ugt-1: (RNAi) WBPaper00030811
- ugt-10: (RNAi) WBPaper00006395
- ugt-59: (RNAi) WBPaper00006395
- ugt-62 (UDP-glucuronosyltransferase): (RNAi) WBPaper00030811
- ula-1: (RNAi) WBPaper00044530
- ulp-1: (RNAi) WBPaper00006395
- ulp-2: (RNAi) WBPaper00006395; (RNAi) WBPaper00040984
- ulp-4: (RNAi) WBPaper00005654; (RNAi) WBPaper00006395
- umps-1: (RNAi) WBPaper00005654; (RNAi) WBPaper00006395
- unc-115: (RNAi) WBPaper00006395
- unc-116: (RNAi) WBPaper00006395; (RNAi) WBPaper00024944
- unc-120: (RNAi) WBPaper00006395
- unc-13: (RNAi) WBPaper00028984
- unc-32: (RNAi) WBPaper00006395; (RNAi) WBPaper00036008
- unc-40: (RNAi) WBPaper00028984
- unc-44: (RNAi) WBPaper00006395
- unc-45: (RNAi) WBPaper00006395
- unc-52: (RNAi) WBPaper00006395
- unc-70: (RNAi) WBPaper00006395; (RNAi) WBPaper00028984
- unc-73: (allele) WB:WBVar00054077; (allele) WB:WBVar00145291; (RNAi) WBPaper00028984
- unc-78: (RNAi) WBPaper00006395
- unc-87: (RNAi) WBPaper00042204
- uri-1: (RNAi) WBPaper00005599; (RNAi) WBPaper00006395
- use-1: (RNAi) WBPaper00004402; (RNAi) WBPaper00006395; (RNAi) WBPaper00036429; 1 more
- usp-5: (RNAi) WBPaper00006395
- usp-50: (RNAi) WBPaper00004651; (RNAi) WBPaper00005654
- utp-11: (RNAi) WBPaper00005654; (RNAi) WBPaper00042204
- utp-14 (Small-subunit processome): (RNAi) WBPaper00004402; (RNAi) WBPaper00005654; (RNAi) WBPaper00006395
- utx-1 (JmjC domain-containing protein): (RNAi) WBPaper00006395
- vab-10: (RNAi) WBPaper00006395
- vars-1: (RNAi) WBPaper00005654; (RNAi) WBPaper00041034
- vbh-1 (RNA helicase): (RNAi) WBPaper00031057
- vep-1: (RNAi) WBPaper00004402; (RNAi) WBPaper00042204
- vgln-1: (RNAi) WBPaper00005654; (RNAi) WBPaper00006395
- vha-1: (RNAi) WBPaper00040984
- vha-11: (RNAi) WBPaper00005654; (RNAi) WBPaper00040984
- vha-12 (V-type proton ATPase subunit B 1): (allele) WBPaper00040818; (RNAi) WBPaper00036008; (RNAi) WBPaper00040984
- vha-13 (V-type proton ATPase catalytic subunit A): (RNAi) WBPaper00005654
- vha-15: (RNAi) WBPaper00040984
- vha-17: (RNAi) WBPaper00040984
- vha-19: (RNAi) WBPaper00040984
- vha-2: (RNAi) WBPaper00040984
- vha-3: (RNAi) WBPaper00006395; (RNAi) WBPaper00040984
- vha-5: (RNAi) WBPaper00005654
- vha-6: (RNAi) WBPaper00040984
- vha-8 (V-type proton ATPase subunit E): (RNAi) WBPaper00005654; (RNAi) WBPaper00040984
- vha-9: (RNAi) WBPaper00040984
- vhl-1 (von Hippel-Lindau tumor suppressor homolog): (allele) WB:WBVar00091484
- vhp-1: (RNAi) WBPaper00027135; (RNAi) WBPaper00036008; (RNAi) WBPaper00040984; 1 more
- vit-3: (RNAi) WBPaper00005654; (RNAi) WBPaper00053407
- vit-4: (RNAi) WBPaper00005654; (RNAi) WBPaper00053407
- vit-5: (RNAi) WBPaper00005654; (RNAi) WBPaper00053407
- vps-11: (RNAi) WBPaper00006395
- vps-13D: (RNAi) WBPaper00004651; (RNAi) WBPaper00006395
- vps-18: (allele) WB:WBVar00250142
- vps-20: (RNAi) WBPaper00004402; (RNAi) WBPaper00006395; (RNAi) WBPaper00040984
- vps-24: (RNAi) WBPaper00006395; (RNAi) WBPaper00026641
- vps-28: (RNAi) WBPaper00006395
- vps-32.1: (RNAi) WBPaper00040984
- vps-34: (RNAi) WBPaper00006395; (RNAi) WBPaper00004883
- vps-37: (RNAi) WBPaper00005654
- vps-4: (RNAi) WBPaper00004402
- vrk-1: (RNAi) WBPaper00006395; (RNAi) WBPaper00036429
- vtip-1: (RNAi) WBPaper00005654; (RNAi) WBPaper00027135
- W01A11.1: (RNAi) WBPaper00030811
- W01C8.5: (RNAi) WBPaper00024497
- W03F9.2: (RNAi) WBPaper00005654; (RNAi) WBPaper00006395
- W04A8.4: (RNAi) WBPaper00005654
- W04D2.4: (RNAi) WBPaper00004651; (RNAi) WBPaper00036429
- W05H12.1: (RNAi) WBPaper00006395
- W05H12.4: (RNAi) WBPaper00006395
- W06D12.8: (allele) WB:WBVar00249468
- W06E11.1: (RNAi) WBPaper00005599; (RNAi) WBPaper00005654
- W07E11.1: (RNAi) WBPaper00006395
- W07E6.5: (RNAi) WBPaper00005599; (RNAi) WBPaper00005654
- W09C5.1: (RNAi) WBPaper00042204
- W09G12.8: (RNAi) WBPaper00006395
- W09H1.4: (RNAi) WBPaper00006395; (RNAi) WBPaper00040984
- wah-1: (RNAi) WBPaper00005558; (RNAi) WBPaper00006395
- wapl-1: (RNAi) WBPaper00006395
- wars-1: (RNAi) WBPaper00005654; (RNAi) WBPaper00040984
- wbp-11: (RNAi) WBPaper00006395
- wbp-2: (RNAi) WBPaper00006395
- wdr-12 (Ribosome biogenesis protein WDR12 homolog): (RNAi) WBPaper00005599; (RNAi) WBPaper00036429
- wdr-23: (allele) WB:WBVar00250781; (RNAi) WBPaper00006395
- wdr-46: (RNAi) WBPaper00005599; (RNAi) WBPaper00005654; (RNAi) WBPaper00006395; 1 more
- wnk-1: (RNAi) WBPaper00006395
- wts-1 (Serine/threonine-protein kinase WARTS homolog): (RNAi) WBPaper00006395
- wve-1: (RNAi) WBPaper00006395
- xpd-1: (RNAi) WBPaper00031057
- xpf-1: (RNAi) WBPaper00042204
- xpo-1: (RNAi) WBPaper00005654; (RNAi) WBPaper00036213
- xpo-2: (RNAi) WBPaper00006395; (RNAi) WBPaper00040984
- xrn-2: (RNAi) WBPaper00005654
- Y105C5A.1272: (RNAi) WBPaper00006395
- Y105E8B.9 (Beta-glucuronidase): (RNAi) WBPaper00028984
- Y106G6H.8: (RNAi) WBPaper00028984
- Y110A2AL.4: (RNAi) WBPaper00005654
- Y111B2A.35: (RNAi) WBPaper00031057
- Y111B2A.36: (RNAi) WBPaper00031057
- Y116A8C.50: (RNAi) WBPaper00040984
- Y17G7B.18: (RNAi) WBPaper00006395
- Y18D10A.29 (ncRNA): (RNAi) WBPaper00024497
- Y19D2B.1: (RNAi) WBPaper00006395
- Y23H5A.8: (RNAi) WBPaper00040984
- Y24D9A.10: (RNAi) WBPaper00040984
- Y24D9A.9: (RNAi) WBPaper00040984
- Y37D8A.16: (RNAi) WBPaper00005654
- Y37H9A.5: (RNAi) WBPaper00005654; (RNAi) WBPaper00006395
- Y38E10A.24: (RNAi) WBPaper00005654; (RNAi) WBPaper00006395
- Y38E10A.33: (RNAi) WBPaper00005654; (RNAi) WBPaper00006395
- Y39A1A.22 (Xenotropic and polytropic retrovirus receptor 1 homolog): (RNAi) WBPaper00004403
- Y39B6A.3 (Iron-sulfur cluster assembly 1 homolog, mitochondrial): (RNAi) WBPaper00004651; (RNAi) WBPaper00005654
- Y39B6A.42: (RNAi) WBPaper00040984
- Y40B1B.7: (RNAi) WBPaper00006395
- Y41C4A.9: (RNAi) WBPaper00006395
- Y41D4B.11: (RNAi) WBPaper00005654; (RNAi) WBPaper00006395
- Y43B11AR.7: (RNAi) WBPaper00042204
- Y44F5A.1: (RNAi) WBPaper00005654; (RNAi) WBPaper00006395
- Y45F10D.7: (RNAi) WBPaper00005654
- Y47G6A.9: (RNAi) WBPaper00006395
- Y48A6B.3: (RNAi) WBPaper00004403; (RNAi) WBPaper00005654; (RNAi) WBPaper00006395
- Y48A6C.4: (RNAi) WBPaper00005654
- Y48G1C.8: (RNAi) WBPaper00006395; (RNAi) WBPaper00028984
- Y49E10.21: (RNAi) WBPaper00005654; (RNAi) WBPaper00006395
- Y49F6B.2: (RNAi) WBPaper00005654
- Y51H7BR.8: (RNAi) WBPaper00005654; (RNAi) WBPaper00006395
- Y51H7BR.t1: (RNAi) WBPaper00005654; (RNAi) WBPaper00006395
- Y51H7C.41: (RNAi) WBPaper00005654
- Y51H7C.9: (RNAi) WBPaper00006395
- Y52B11A.10: (RNAi) WBPaper00042204
- Y53C10A.15: (RNAi) WBPaper00004402
- Y53C12B.1: (RNAi) WBPaper00005599; (RNAi) WBPaper00005654
- Y54E10A.10: (RNAi) WBPaper00042204
- Y54G11A.17: (RNAi) WBPaper00005654; (RNAi) WBPaper00006395
- Y54H5A.2: (RNAi) WBPaper00040984
- Y55F3BR.1: (RNAi) WBPaper00006395; (RNAi) WBPaper00031057
- Y56A3A.2: (RNAi) WBPaper00028984
- Y56A3A.6 (WH2 domain-containing protein): (RNAi) WBPaper00006395
- Y57A10A.27: (RNAi) WBPaper00005654
- Y57E12AL.1: (RNAi) WBPaper00005654
- Y57E12AL.6: (RNAi) WBPaper00040984
- Y57G11C.1147: (RNAi) WBPaper00005654
- Y59A8B.t3 (tRNA-Gly): (RNAi) WBPaper00004651
- Y61A9LA.10: (RNAi) WBPaper00005654
- Y62E10A.23: (RNAi) WBPaper00006395
- Y62E10A.24: (RNAi) WBPaper00005654
- Y62F5A.11: (RNAi) WBPaper00006395
- Y62F5A.12: (RNAi) WBPaper00006395
- Y65B4A.10: (RNAi) WBPaper00040984
- Y65B4A.11: (RNAi) WBPaper00040984
- Y65B4A.2: (RNAi) WBPaper00006395; (RNAi) WBPaper00040984
- Y65B4A.4: (RNAi) WBPaper00040984
- Y65B4A.7: (RNAi) WBPaper00040984
- Y6B3B.9: (RNAi) WBPaper00006395
- Y71F9AL.12: (RNAi) WBPaper00006395; (RNAi) WBPaper00040984
- Y71G12B.25: (RNAi) WBPaper00031057
- Y71H2AM.20: (RNAi) WBPaper00005654; (RNAi) WBPaper00040984
- Y73B3A.20: (RNAi) WBPaper00040984
- Y75B8A.7 (U3 small nucleolar ribonucleoprotein MPP10): (RNAi) WBPaper00005654
- Y77E11A.7 (Dynein heavy chain;Dynein heavy chain 1, axonemal;PHD finger protein 10;SET domain-containing protein): (RNAi) WBPaper00005654
- Y79H2A.3: (RNAi) WBPaper00006395
- Y87G2A.1: (RNAi) WBPaper00006395
- Y92C3B.4: (RNAi) WBPaper00040984
- Y92H12BL.1: (RNAi) WBPaper00006395
- Y94H6A.5: (RNAi) WBPaper00031057
- Y95D11A.1: (RNAi) WBPaper00004402; (RNAi) WBPaper00006395
- Y95D11A.3: (RNAi) WBPaper00004402; (RNAi) WBPaper00006395
- yars-2: (RNAi) WBPaper00005654; (RNAi) WBPaper00040984
- ykt-6: (RNAi) WBPaper00005654; (RNAi) WBPaper00038455
- ZC196.9: (RNAi) WBPaper00030811
- ZC247.1 (63 kDa sperm flagellar membrane protein): (RNAi) WBPaper00004651
- ZC262.5: (RNAi) WBPaper00024944
- ZC262.7: (RNAi) WBPaper00006395
- ZC434.4: (RNAi) WBPaper00005599
- zfh-2: (RNAi) WBPaper00006395
- zfp-1: (RNAi) WBPaper00006395; (RNAi) WBPaper00027634
- zhit-2: (RNAi) WBPaper00005654; (RNAi) WBPaper00006395
- ZK1127.4: (RNAi) WBPaper00005599; (RNAi) WBPaper00006395; (RNAi) WBPaper00042204
- ZK1127.5: (RNAi) WBPaper00005599; (RNAi) WBPaper00005654; (RNAi) WBPaper00036429
- ZK1128.3: (RNAi) WBPaper00005654
- ZK1236.5: (RNAi) WBPaper00005654; (RNAi) WBPaper00006395
- ZK1236.9: (RNAi) WBPaper00005654; (RNAi) WBPaper00006395
- ZK1240.1 (RING-type domain-containing protein): (RNAi) WBPaper00006395
- ZK484.10: (allele) WBPaper00033097
- ZK484.9: (allele) WBPaper00033097
- ZK512.11: (RNAi) WBPaper00031057
- ZK512.2: (RNAi) WBPaper00004403; (RNAi) WBPaper00031057
- ZK546.2: (RNAi) WBPaper00040984
- ZK686.1: (RNAi) WBPaper00005654; (RNAi) WBPaper00006395
- ZK686.2: (RNAi) WBPaper00005654; (RNAi) WBPaper00031057
- ZK686.6: (RNAi) WBPaper00005654; (RNAi) WBPaper00006395
- ZK795.3: (RNAi) WBPaper00005599; (RNAi) WBPaper00005654; (RNAi) WBPaper00025169
- ZK809.8: (RNAi) WBPaper00005654; (RNAi) WBPaper00006395
- ZK856.11: (RNAi) WBPaper00005654
- ZK856.19: (RNAi) WBPaper00005654
- ZK899.2 (DUF7802 domain-containing protein): (RNAi) WBPaper00005654
- zmp-2: (RNAi) WBPaper00005654; (RNAi) WBPaper00006395; (RNAi) WBPaper00040984
- znf-593 (Zinc finger protein 593 homolog): (RNAi) WBPaper00005654; (RNAi) WBPaper00006395
- znf-622: (RNAi) WBPaper00005654; (RNAi) WBPaper00006395
- znf-706: (RNAi) WBPaper00004651

Identifier: WBPhenotype:0000031
Parent terms: is a general pace of development variant; is a retarded heterochronic variations; is a growth rate variant
